NONMMUG041154
Mus musculus, miEAA, NPInter mature

microRNAs (2):
mmu-miR-7a-5p, mmu-miR-7b-5p
